Organism: Homo sapiens
Source: Harmonizome dataset Reactome Pathways 2014
Set type: pathway

Genes (25):
CP, HEPH, SLC11A1, SLC11A2, SLC30A1, SLC30A2, SLC30A3, SLC30A5, SLC30A6, SLC30A7, SLC30A8, SLC31A1, SLC39A1, SLC39A10, SLC39A14, SLC39A2, SLC39A3, SLC39A4, SLC39A5, SLC39A6, SLC39A7, SLC39A8, SLC40A1, SLC41A1, SLC41A2

Gene set: Metal ion SLC transporters
Link: http://www.reactome.org/PathwayBrowser/#/R-HSA-425410
